Organism: Gallus gallus
Source: Gene Ontology annotations
Aspect: biological process
Evidence codes: IBA biological aspect of ancestor

Genes annotated directly (1):
- CFAP20 (cilia and flagella associated protein 20): involved in, IBA

GO term: sperm individualization
The resolution of the male germline syncytium or cyst into individual gametes by packaging each spermatid into its own plasma membrane.
Identifier: GO:0007291
Parent terms: is a developmental process involved in reproduction; is a cellularization; part of spermatid development
